Gene list: protein N-linked glycosylation (GO:0006487)
Species: Drosophila melanogaster
Database: FlyEnrichr library GO Biological Process GeneRIF Predicted zscore
Set type: genes predicted for the term from their co-expression with genes already linked to it

Genes (44):
- Dark (Death-associated APAF1-related killer)
- Cyfip (Cytoplasmic FMR1 interacting protein)
- CaBP1 (calcium-binding protein 1)
- MAPk-Ak2 (MAP kinase activated protein-kinase-2)
- mst (misato)
- Cul4 (Cullin 4)
- Brf (Brf RNA polymerase III subunit)
- p115 (p115)
- Git (G protein-coupled receptor kinase interacting ArfGAP)
- Manf (Mesencephalic astrocyte-derived neurotrophic factor)
- Gcn5 (Gcn5 acetyltransferase)
- sax (saxophone)
- tsr (twinstar)
- Cdc42 (Cell division cycle 42)
- Eb1 (Eb1)
- Arp3 (Actin-related protein 3)
- koi (klaroid)
- egr (eiger)
- Septin2 (Septin 2)
- arm (armadillo)
- Vang (Van Gogh)
- Tbce (Tubulin-binding cofactor E)
- Sec6 (Secretory 6)
- AlaRS (Alanyl-tRNA synthetase)
- Gp93 (Glycoprotein 93)
- ncd (non-claret disjunctional)
- Hem (HEM-protein)
- Arf1 (ADP ribosylation factor 1)
- Strica (Ser/Thr-rich caspase)
- IntS14 (Integrator 14)
- vimar (visceral mesodermal armadillo-repeats)
- emb (embargoed)
- Klp61F (Kinesin-like protein at 61F)
- cpa (capping protein alpha)
- scra (scraps)
- gammaCOP (Coat Protein (coatomer) gamma)
- sti (sticky)
- brn (brainiac)
- pav (pavarotti)
- Ge-1 (Ge-1)
- CycY (Cyclin Y)
- cpb (capping protein beta)
- cos (costa)
- scf (supercoiling factor)
